Organism: Homo sapiens
Source: Enrichr library BioPlanet 2019
Set type: genes taking part in a curated pathway
Resource: https://tripod.nih.gov/bioplanet/

Genes (20):
- BCL2 (BCL2 apoptosis regulator)
- CCR3 (C-C motif chemokine receptor 3)
- CD69 (CD69 molecule)
- CD86 (CD86 molecule)
- CSF2RA (colony stimulating factor 2 receptor subunit alpha)
- CSF2RB (colony stimulating factor 2 receptor subunit beta)
- CXCL8 (C-X-C motif chemokine ligand 8)
- CYSLTR1 (cysteinyl leukotriene receptor 1)
- CYSLTR2 (cysteinyl leukotriene receptor 2)
- ENPP3 (ectonucleotide pyrophosphatase/phosphodiesterase 3)
- FCER2 (Fc epsilon receptor II)
- FOS (Fos proto-oncogene, AP-1 transcription factor subunit)
- IL1B (interleukin 1 beta)
- IL3RA (interleukin 3 receptor subunit alpha)
- IL5RA (interleukin 5 receptor subunit alpha)
- KIT (KIT proto-oncogene, receptor tyrosine kinase)
- MATK (megakaryocyte-associated tyrosine kinase)
- TGFA (transforming growth factor alpha)
- TGFB1 (transforming growth factor beta 1)
- TNF (tumor necrosis factor)

Gene set: Interleukin-3 regulation of hematopoietic cells
